GO term: negative regulation of pre-miRNA processing
Species: Macaca mulatta
Database: Gene Ontology annotations
Description: Any process that stops, prevents or reduces the frequency, rate or extent of pre-microRNA processing.
Identifier: GO:2000632
Synonyms: negative regulation of miRNA maturation; negative regulation of pre-microRNA processing
Parent terms: is a negative regulation of miRNA processing; is a regulation of pre-miRNA processing
Regulates: negatively regulates pre-miRNA processing
Aspect: biological process
Evidence codes: IEA electronic annotation

Genes annotated directly (1):
- LIN28B (lin-28 homolog B): involved in, IEA
